regulation of response to wounding
Drosophila melanogaster, Gene Ontology annotations

Any process that modulates the frequency, rate or extent of response to wounding.

Identifier: GO:1903034
Synonyms: regulation of physiological response to wounding
Parent terms: is a regulation of response to stress
Regulates: regulates response to wounding
Child terms with annotated genes: regulation of axon regeneration (14); regulation of wound healing (19); negative regulation of response to wounding (5); positive regulation of response to wounding (24)
Aspect: biological process
Evidence codes: IEA electronic annotation

Genes annotated directly (1):
- bsk (basket): involved in, IEA

Further genes annotated to more specific terms (32):
- spas (spastin)
- chic (chickadee)
- Rok (Rho kinase)
- Seipin (seipin)
- grh (grainy head)
- Imp (IGF-II mRNA-binding protein)
- futsch (futsch)
- Mtl (Mig-2-like)
- holn1 (hole-in-one)
- Cdc42 (Cell division cycle 42)
- mTor (mechanistic Target of rapamycin)
- atl (atlastin)
- Rtca (RNA 3'-terminal phosphate cyclase)
- Rho1 (Rho1)
- foxo (forkhead box, sub-group O)
- Egfr (Epidermal growth factor receptor)
- Pkn (Protein kinase N)
- Akt (Akt kinase)
- HDAC6 (Histone deacetylase 6)
- Archease (archease)
- dia (diaphanous)
- rl (rolled)
- sktl (skittles)
- Pten (Phosphatase and tensin homolog)
- spict (spichthyin)
- ringer (ringmaker)
- Xbp1 (X box binding protein-1)
- Rac1 (Rac1)
- Cad96Ca (Cadherin 96Ca)
- CG32066 (uncharacterized protein)
- InR (Insulin-like receptor)
- Rac2 (Rac2)
